Disease: autosomal recessive nonsyndromic deafness 37
Species: Mus musculus
Database: Alliance of Genome Resources disease annotations
Description: An autosomal recessive nonsyndromic deafness that is characterized by prelingual onset and has material basis in mutation in the MYO6 gene on chromosome 6q14.
Identifier: DOID:0110495
Synonyms: autosomal recessive deafness 37; AUTOSOMAL RECESSIVE NONSYNDROMIC HEARING LOSS 37; DFNB37
Parent terms: is a autosomal recessive nonsyndromic deafness
Evidence codes: IEA electronic annotation; TAS traceable author statement

Associated genes (1):
- Myo6 (myosin VI): implicated, TAS (Myo6<sv>) PMID:7493015 | implicated via orthology, IEA based on MYO6 (Hsa)
